# keratin filament

Organism: Xenopus tropicalis
Source: Gene Ontology annotations
Aspect: cellular component
Evidence codes: IBA biological aspect of ancestor; IEA electronic annotation; ISS sequence or structural similarity

A filament composed of acidic and basic keratins (types I and II), typically expressed in epithelial cells. The keratins are the most diverse classes of IF proteins, with a large number of keratin isoforms being expressed. Each type of epithelium always expresses a characteristic combination of type I and type II keratins.

Genes annotated directly (4):
- krt78.8 (keratin 78, gene 8): located in, IEA
- sack1h (scaffolding CK1 anchoring protein H): colocalizes with, ISS; IBA
- krt18 (keratin 18, type I, gene 1): located in, ISS
- eppk1 (epiplakin 1): colocalizes with, IBA

Genes annotated directly: located in, IEA | is active in, IBA (17):
krt59, krt61, krt62, krt6b, krt7, krt78, krt78.2, krt78.3, krt78.4, krt78.5, krt78.6, krt78.7, krt78.9, krt8, krt8.2, krt80, LOC105946148

Genes annotated directly: is active in, IBA (25):
- krt20 (keratin 20)
- krt34 (keratin 34)
- krt24 (keratin 24)
- krt9 (keratin 9, gene 1)
- tchp (trichoplein, keratin filament binding)
- krt12.4 (Keratin 12, gene 4)
- krt50 (keratin 50)
- krt15.2 (keratin 15, type I gene 2)
- krt12.2 (keratin 12, gene 2)
- LOC105945215 (keratin, type I cytoskeletal 15)
- krt12.5 (keratin 12, gene 5)
- krt23 (keratin 23)
- krt56 (keratin 56)
- krt57 (keratin 57)
- krt54 (keratin 54)
- krt53 (keratin 53)
- ouro1 (ouroboros 1)
- krt12.3 (keratin 12, gene 3)
- LOC116407951 (keratin-3, type I cytoskeletal 51 kDa-like)
- krt12 (keratin 12, gene 1)
- krt15 (keratin 15, gene 1)
- krt9.2 (keratin 9, gene 2)
- krt70 (keratin 70)
- krt55 (keratin 55)
- krt17 (keratin 17)

Identifier: GO:0045095
Parent terms: is a intermediate filament
